Organism: Caenorhabditis elegans
Source: Gene Ontology annotations
Aspect: molecular function
Evidence codes: IBA biological aspect of ancestor; IDA direct assay; IEA electronic annotation; IMP mutant phenotype

Genes annotated directly (2):
- strd-1 (STE20-related kinase adapter protein strd-1): enables, IMP PMID:20110331; IEA
- wrm-1 (Armadillo repeat-containing protein wrm-1): enables, IDA (has input lit-1) PMID:25548171

Genes annotated directly: enables, IBA (6):
- mop-25.2 (MO25-like protein 2)
- rict-1 (RICTOR_N domain-containing protein;Rapamycin-insensitive companion of mTOR domain-containing protein)
- T26C12.3 (RING-type domain-containing protein)
- mop-25.1 (Mo25 family protein)
- rheb-1 (GTP-binding protein Rheb homolog 1)
- mop-25.3 (MO25-like protein 3)

Further genes annotated to more specific terms (8):
ccnk-1, cdka-1, cit-1.1, cit-1.2, cks-1, cyy-1, mnat-1, Y71G12B.27

GO term: protein serine/threonine kinase activator activity
Binds to and increases the activity of a protein serine/threonine kinase.
Identifier: GO:0043539
Synonyms: protein ser/thr kinase activator activity
Parent terms: is a protein kinase activator activity
Child terms with annotated genes: cyclin-dependent protein serine/threonine kinase activator activity (8)
